Organism: Gallus gallus
Source: Gene Ontology annotations
Aspect: molecular function
Evidence codes: IEA electronic annotation

Genes annotated directly (1):
- CBS (cystathionine beta-synthase): enables, IEA

GO term: carbon monoxide binding
Binding to carbon monoxide (CO).
Identifier: GO:0070025
Synonyms: CO binding
Parent terms: is a small molecule binding
